GO term: symbiont-mediated activation of host NF-kappaB cascade
Species: Danio rerio
Database: Gene Ontology annotations
Description: A process that initiates, promotes, or enhances a host NF-kappaB-mediated signaling cascade. The host is defined as the larger of the organisms involved in a symbiotic interaction.
Identifier: GO:0085033
Synonyms: activation by symbiont of host I-kappaB kinase/NF-kappaB cascade; induction by symbiont of host I-kappaB kinase/NF-kappaB cascade; induction of host canonical NF-kappaB signal transduction; induction of host I-kappaB kinase/NF-kappaB cascade; positive regulation by symbiont of host I-kappaB kinase/NF-kappaB cascade; positive regulation by symbiont of host NF-kappaB-mediated signal transduction pathway
Parent terms: is a symbiont-mediated activation of host signal transduction pathway; is a symbiont-mediated perturbation of host NF-kappaB cascade
Aspect: biological process
Evidence codes: IMP mutant phenotype

Genes annotated directly (1):
- grk4 (G protein-coupled receptor kinase 4): acts upstream of or within, IMP PMID:20421637
